Gene list: hsa-miR-3117-5p
Species: Homo sapiens
Database: Harmonizome dataset TargetScan Predicted Conserved microRNA Targets
Link: http://www.targetscan.org/cgi-bin/targetscan/vert_70/targetscan.cgi?mirg=hsa-miR-3117-5p
Set type: microRNA
Association: target gene-microRNA associations predicted using conserved miRNA seed sequences
Measurement: association by computational motif search

Genes (155):
MYRIP, PEG3, DDX46, DHX40, PTPRZ1, CADM2, UBQLN1, ZKSCAN8, MAPK9, SESN3, RCHY1, FKBP9, CNEP1R1, HNRNPA3, RALBP1, EYA4, MEF2C, BICD2, TSPYL5, EEIG1, SPRTN, TGFBR2, CD79A, ITPKB, PTCHD1,
FOXP2, ACTR3, FAT1, HOXA5, SLC39A14, TSHZ1, DNAJA3, CAPZA2, ZNF654, GJA3, NF1, SNX13, SMAD2, ADNP2, SALL2, BCLAF3, WNT7B, CSNK1E, IRS1, SPON1, TMOD2, NCAM1, PJA2, ELL, PAPOLA,
KDM5B, HNRNPD, C1QL3, UBE2W, DNAJC27, TCF12, EML6, WTAP, PPM1F, AFF4, FSCN1, MSL2, ARHGEF9, OGT, PGBDF, IRAG1, ZNF664, ITGB8, SLC2A13, ZNF423, PCDH17, SOX6, IGBP1, KDM7A, FOXJ3,
CNOT6, MR1, PRR15, CXADR, SLC5A3, AP3M1, PPARGC1B, LY75, ZNRF1, ACVR1C, MTSS1, ERC1, SMARCA5, RAB3A, MYT1L, POMT2, ARX, ZMYM2, SOCS7, RYBP, ROBO1, CTBS, SMARCA4, DCUN1D5, AR,
MAF1, HIC2, CDK12, MTX3, CARM1, SYN2, SKA1, RPP14, RGMA, RNF144A, CPEB2, SASH1, PPP3R1, PPT2, CHD7, KCNAB1, KDM6A, MACC1, THRA, ZFHX4, UBIAD1, QSER1, CAPRIN1, PHF21A, NR4A3,
SENP1, SH3PXD2A, CLYBL, CACNA2D2, EYA1, ZNF436, NAA15, RAB11FIP5, SCAMP1, EXOC5, GATAD2B, KPNA6, MBNL1, CACNB2, ATP1B4, MAP3K2, LNPK, KIAA1549L, MCTS1, ENAH, RORA, BCL11B, ATRN, UBN2, FBXL18,
TSHZ2, PTGR3, PTGER3, KMT2D, NECTIN1
